Cell type: Stromal cells (Spleen), Immune_plus
Species: Homo sapiens
Database: ScType database
Tissue: Immune_plus

Expressed markers (15):
AC023481.1, AC105053.3, ADRA1B, CADPS, CARMN, CTC-535M15.2, ENPP7P4, KBTBD11-OT1, KCNIP1-OT1, KLHL29, NPM1P10, NPY5R, RP11-388K12.1, SCTR, TPH2
